# septin ring organization

Organism: Canis lupus familiaris
Source: Gene Ontology annotations
Aspect: biological process
Evidence codes: IBA biological aspect of ancestor; IEA electronic annotation

Control of the formation, spatial distribution, and breakdown of the septin ring.

Genes annotated directly (2):
- ANLN (anillin, actin binding protein): involved in, IBA; IEA
- RTKN (rhotekin): involved in, IBA; IEA

Further genes annotated to more specific terms (1):
SEPTIN12

Identifier: GO:0031106
Synonyms: septin ring organisation
Parent terms: is a septin cytoskeleton organization
Child terms with annotated genes: septin ring assembly (1)
